Relations of Homo sapiens BRI3BP in curated interaction databases, through Pathway Commons

BRI3BP interacts with ADCK2 (IntAct/BioGRID) [PMID 32707033]; ADORA1 (BioGRID) [PMID 33961781]; AMFR (IntAct/BioGRID) [PMID 22119785]; ANK1 (BioGRID) [PMID 33961781]; ATG16L1 (BioGRID) [PMID 30196744]; ATP13A3 (BioGRID) [PMID 33961781]; ATP2A1 (BioGRID) [PMID 34079125]; BCAP31 (BioGRID) [PMID 34079125]; BRI3 (IntAct) [PMID 11860200, 30983867]; BRK1 (BioGRID) [PMID 33961781]; BSG (BioGRID) [PMID 33961781]; BTNL2 (BioGRID) [PMID 33961781]; C5AR1 (BioGRID) [PMID 33961781]; CALR3 (BioGRID) [PMID 31056421, 34079125]; CALU (BioGRID) [PMID 34079125]; CANX (BioGRID) [PMID 35271311]; CCDC107 (BioGRID) [PMID 33961781]; CCDC47 (BioGRID) [PMID 35271311]; CCNF (BioGRID) [PMID 36114006]; CD3E (BioGRID) [PMID 33961781]; CD63 (BioGRID) [PMID 33961781]; CFTR (IntAct) [PMID 26618866]; CMTM5 (BioGRID) [PMID 33961781]; COQ8A (IntAct/BioGRID) [PMID 32707033]; CXCR4 (BioGRID) [PMID 33961781].
BRI3BP interacts with DHCR24 (BioGRID) [PMID 33961781]; DHFR2 (BioGRID) [PMID 34079125]; DLK1 (IntAct/BioGRID) [PMID 26186194, 28514442, 33961781]; DNAJC1 (BioGRID) [PMID 33957083]; DNAJC25 (BioGRID) [PMID 33957083]; DRD3 (BioGRID) [PMID 33961781]; EFTUD2 (BioGRID) [PMID 28515276]; EMD (BioGRID) [PMID 34079125]; ERGIC2 (BioGRID) [PMID 34079125]; ESR1 (IntAct/BioGRID) [PMID 21182205, 33731348]; ESR2 (BioGRID) [PMID 29509190]; FAM241A (BioGRID) [PMID 35271311]; FZD7 (BioGRID) [PMID 33961781]; GABRD (BioGRID) [PMID 33961781]; GDE1 (BioGRID) [PMID 26186194, 33961781]; GPR182 (BioGRID) [PMID 33961781]; GPR35 (BioGRID) [PMID 33961781]; GPRC5B (BioGRID) [PMID 33961781]; HCST (BioGRID) [PMID 33961781]; HLA-DPB1 (BioGRID) [PMID 33961781]; HNRNPL (BioGRID) [PMID 28611215]; HS2ST1 (BioGRID) [PMID 33961781]; HSCB (IntAct/BioGRID) [PMID 28380382]; HSD17B11 (BioGRID) [PMID 34079125]; HSD3B7 (BioGRID) [PMID 34079125].
BRI3BP interacts with HTR3C (BioGRID) [PMID 26186194]; KCNA6 (BioGRID) [PMID 33961781]; KCNK16 (BioGRID) [PMID 33961781]; LCA5 (IntAct/BioGRID) [PMID 26638075]; LETMD1 (IntAct) [PMID 17943721]; LLCFC1 (BioGRID) [PMID 33961781]; LMBR1L (BioGRID) [PMID 31073040]; LPAR1 (IntAct/BioGRID) [PMID 28514442]; LRRC4C (IntAct/BioGRID) [PMID 28514442, 33961781]; LRRC59 (BioGRID) [PMID 34079125]; MKI67 (IntAct/BioGRID) [PMID 26949251]; NPC1 (BioGRID) [PMID 33144569]; OTULINL (BioGRID) [PMID 31056421]; P2RY12 (BioGRID) [PMID 26186194]; P2RY2 (BioGRID) [PMID 33961781]; PDIA4 (BioGRID) [PMID 34079125]; PHB1 (BioGRID) [PMID 27025967]; PIGN (BioGRID) [PMID 33961781]; PKMYT1 (IntAct/BioGRID) [PMID 32707033]; PLEKHA4 (BioGRID) [PMID 31091453]; POMK (IntAct/BioGRID) [PMID 32707033]; PRRT2 (BioGRID) [PMID 33961781]; PTH1R (BioGRID) [PMID 26186194]; RHBDD1 (BioGRID) [PMID 31177093]; RNF11 (BioGRID) [PMID 31985874].
BRI3BP interacts with RNF185 (BioGRID) [PMID 32614325, 32738194, 33961781]; RNF2 (BioGRID) [PMID 24457600]; RNF5 (BioGRID) [PMID 32614325, 33961781]; RPN1 (BioGRID) [PMID 34079125]; RPN2 (BioGRID) [PMID 34079125]; SCAP (BioGRID) [PMID 33961781]; SEC61B (BioGRID) [PMID 34079125]; SEC62 (BioGRID) [PMID 33961781, 34079125]; SIGMAR1 (BioGRID) [PMID 33961781]; SLC17A2 (BioGRID) [PMID 33961781]; SLC35F2 (BioGRID) [PMID 33961781]; SLC6A5 (BioGRID) [PMID 33961781]; SMPD3 (BioGRID) [PMID 33961781]; SPPL2B (IntAct/BioGRID) [PMID 28514442, 33961781]; SSR1 (BioGRID) [PMID 34079125]; SYNE3 (BioGRID) [PMID 34079125]; TAGLN (IntAct) [PMID 32774160]; TCTN1 (IntAct/BioGRID) [PMID 26638075]; TCTN2 (IntAct/BioGRID) [PMID 26638075]; TCTN3 (IntAct/BioGRID) [PMID 26638075]; TGOLN2 (BioGRID) [PMID 35696571]; TMCO3 (BioGRID) [PMID 33961781]; TMED10 (BioGRID) [PMID 33961781]; TMED5 (BioGRID) [PMID 33961781]; TMED9 (BioGRID) [PMID 33961781].
BRI3BP interacts with TMEM106B (BioGRID) [PMID 33545068]; TMEM185A (BioGRID) [PMID 33961781]; TMEM238L (IntAct) [PMID 33112233]; TMEM43 (BioGRID) [PMID 33961781]; TMT1A (BioGRID) [PMID 34079125]; TOR1A (BioGRID) [PMID 33961781]; TPTE (BioGRID) [PMID 27432908]; TRAF6 (IntAct) [PMID 14743216]; TRARG1 (BioGRID) [PMID 26186194, 33961781]; TRIM25 (BioGRID) [PMID 29117863]; TSPAN15 (BioGRID) [PMID 33961781]; TSPAN5 (BioGRID) [PMID 26186194, 33961781]; TYROBP (BioGRID) [PMID 33961781]; VAPA (BioGRID) [PMID 34079125]; VIPR1 (BioGRID) [PMID 33961781]; VIPR2 (BioGRID) [PMID 33961781]; YIPF3 (IntAct/BioGRID) [PMID 28514442, 33961781]; YTHDC1 (BioGRID) [PMID 34048709]; ZACN (BioGRID) [PMID 26186194, 33961781]; ZC3H18 (BioGRID) [PMID 29298432].